Gene set: GOBP_NEGATIVE_REGULATION_OF_GROWTH
Species: Homo sapiens
Database: MSigDB 2026.2.Hs, GO biological process
Description: negative regulation of growth
Exact source: GO:0045926

Members (190):
ABHD17A, ACVR1B, ACVRL1, ADAM15, ADIPOR1, AGTR2, ALOX15B, ARHGAP4, BBS2, BCL11A, BCL6, BDKRB1, BMP10, BMPR2, BRCA1, BST2, BTG1, CAPRIN2, CAV3, CCAR2, CCDC85B, CCN3, CDH1, CDHR2, CDKL3,
CDKN1A, CDKN1B, CDKN2A, CDKN2AIP, CDKN2C, CDKN2D, CFL1, CGRRF1, CRLF3, CRYAB, CTDP1, CYP27B1, DAB2, DACT3, DCBLD2, DCC, DCSTAMP, DCUN1D3, DDX3X, DIP2B, DNAJB2, DUSP10, EI24, ENO1, ENPP1,
EPHA7, ESR2, FBP1, FGF13, FGFR3, FHL1, FOXP1, FRZB, G6PD, GAS1, GDF15, GDF2, GJA1, GNAS, GNG4, GSK3A, HNF4A, HRG, HSPA1A, HSPA1B, HYAL1, HYAL2, IGFBP5, ING1, ING4,
ING5, INHBA, IP6K2, JADE1, KCNK2, KIAA0319, LATS2, MAG, MAP2, MEG3, MINAR1, MIR1-1, MIR199A1, MIR199B, MIR200B, MIR25, MIR873, MSTN, MSX1, MT1A, MT1B, MT1E, MT1F, MT1G, MT1H,
MT1M, MT1X, MT2A, MT3, MYL2, MYOZ1, NAIF1, NDRG3, NME6, NOG, NPPA, NPPB, NPR1, OSGIN1, OSGIN2, OSTN, PAK1, PHB1, PML, PPARA, PPARD, PPP1R9B, PPT1, PRDM11, PSRC1,
PTCH1, PTEN, PTK6, PTPRJ, PTPRS, RACK1, RB1, RBBP7, RBP4, RERG, RGMA, RGS2, RGS4, RNF6, RTN4, RTN4R, SCGB3A1, SEMA3G, SEMA5A, SEMA6C, SEMA6D, SERTAD2, SERTAD3, SESN1, SESN2,
SFRP1, SFRP2, SH3BP4, SIPA1, SLC6A4, SLIT1, SLIT2, SLIT3, SMAD3, SMAD4, SMARCA2, SMARCA4, SOX17, SPHK2, SPP1, ST7L, STK11, STK3, TBX5, TCHP, TGFB1, TGFB2, TMEM196, TMPRSS4, TOMM70,
TP53, TP53TG5, TP73, TRIM46, TSPYL2, ULK1, ULK2, VGLL4, WFDC1, WT1, WWC1, WWC2, WWC3, YY1, ZC3H12D
